Organism: Homo sapiens
Source: ChEA3 tissue library, heart
Content: genes co-expressed with the factor in samples of this tissue

Co-expressed genes (300):
GLI3, LEF1, FERMT1, SLC6A2, NOS1AP, NUCLEOLINP1, RP11-501C14.7, POTEI, UGT3A1, ZBTB39, GLI2, LYPD6, SDK2, BTF3L4, RRM2, POTEF, RFC5, GPR19, HIC2, AFF2, ARHGAP19-SLIT1, CSRP2, SENP1, ARSDP1, HUNK,
FOLR1, USP42, NRP2, GPR50, CIT, SLC5A7, EPHB2, CTC-421K24.1, SKP2, TET3, ZFHX2, DRC2, PLAGL2, AC008264.4, DCLRE1B, JTBP1, ACTL8, BNIP3P27, RAN, RPS3AP43, KLF3P1, IKZF4, SIAH3, HMGA2, CBLN2,
RPS12P27, CTTNBP2, DNAJC19P8, AMER3, HJURP, RNFT2, H2AC16, ISL1, WNT1, PABPC1P1, FSHR, GPR179, GINS2, KRT18, BRAP, GINS1, RP11-820K3.4, ATP6V0A2, AC009014.3, CSNK2A2, RP11-175P13.3, BRPF3, DPY19L2P5, PRICKLE1, ARID1A,
ZC4H2, EPPK1, RUNX1T1, NCCRP1, SIMC1, KIF24, SYT10, NKX3-1, PRIM1, HS3ST3B1, NOL4L, CASP2, HNRNPUL1, ENPP7P5, TMEM88, STOX1, ACP4, C1orf226, MYOCD, CDK4, GGT3P, NUP214, MSX2, FAM89A, NEMP1,
DUSP12, TMEM97, H2AZ1, LSM12P1, BMPER, EP400, PCDH7, SP1, RP11-615I2.3, RP11-567G24.1, CHST11, IGDCC3, FBXL14, RPS2P41, ZSCAN25, AACSP1, SLC25A17, RP11-201O14.1, CTCF, TYMS, EPX, CTC-359D24.3, AL590762.6, RP11-8P13.1, ALX1,
RAD54L2, GTSE1, KCNA1, RP11-107F6.4, RP1-145M24.1, TAC3, MEX3A, POLE, SHROOM2, RP11-201O14.2, RP11-490K7.4, HMGXB4, JAG1, SPDYE22P, KCNH5, SAP130, SRSF3, RP11-90D4.4, RPS3AP34, TCF7L2, ZNRF3, LRRTM1, HACD3, NCAPH, PPP1R10,
NOL4, SEZ6, SEC61A2, VN1R81P, HASPIN, INSM1, SMARCA4, UMPS, RAD51AP1, PLPPR5, PAQR8, EZH2, KMT2D, CYP2T1P, EMC3-AS1, AJUBA, CDC6, CCNJ, BTBD18, PRR11, CDCA4, RP11-487I5.4, PBX1, KB-1907C4.2, XKR5,
COL2A1, DNMT3A, DUSP6, KIF4A, DCAKD, DCDC2B, SLBP, TANC2, RNASEH1P1, PSPC1, LRP2, TSPYL3, PHGDH, PLPPR4, MAT2A, ZNF689, RACGAP1, SLC16A9, ESPL1, SRSF2, POLR3B, SPATA46, CREBBP, LSM14A, FADS1,
PARD6G, CYB5R2, CELF1, ENO1P2, SKA1, CBX5, ZNF503, ODC1, KDM6A, RP11-697E2.7, HS3ST5, LAMA1, DNAJB7, CDCA3, ARL4C, TBL1Y, DTL, SETP10, CDC25A, RIMS2, SGPL1, CCNA2, RPL15, POLR2KP1, MED13L,
SRSF7, ACP3, FBXO5, NUP155, RP11-744K17.8, MAK, MCM10, CACNG4, NETO1, SPDL1, SPRING1, ZSWIM6, AGKP1, MSI1, SLC35B4, RBM12, DADB-127H9.10, SLC2A3, TDRP, EDARADD, RP11-62J1.3, DPYSL5, MAGOHB, HEATR6, E2F8,
WBP11, PSTK, RP11-349G13.1, HEY1, PRSS1, ZNF695, ZBED4, TTLL4, RP11-93M12.1, PGLYRP4, LRRC55, RFWD3, ZNF516, LRRN4, RPL6, ZNF280B, IGF2BP2, RP11-43D4.2, CDH3, RP11-129B9.1, CTNND1, FOXF1, ZNF473, CHAF1B, EIF2B1,
NUP50, RP11-792A8.3, TP53I11, ALDH7A1, TCERG1, RFC3, MAPK1IP1L, SRRM1, DDIAS, DYNLL1, HPX, RPS6P25, PCDHB2, SLC39A2, KIF18A, ZNF85, KLF2P1, BCL9, PAICS, TBCAP2, RAB8A, TIPIN, LRRC4, POGK, DTYMK

Transcription factor: TBX4 (T-box transcription factor 4)
